Structure: ventral posterior thalamic group
Species: Mus musculus
Database: Alliance of Genome Resources curated wild-type expression
Identifier: EMAPA:35912
Parent terms: part of dorsal thalamus
Child terms with annotated genes: ventral posterior lateral thalamic nucleus (33); ventral posterior medial thalamic nucleus (32)
Aspect: anatomical structure

Genes expressed here (16):
- Cdh6 (cadherin 6): (TS26, RNA in situ) PMID:22371696
- Dcc (DCC netrin 1 receptor): (TS22, RNA in situ) PMID:10908620
- Foxp2 (forkhead box P2): (TS24, RNA in situ) PMID:31872525
- Fzd10 (frizzled class receptor 10): (TS27, RNA in situ) PMID:19056517; (TS28, RNA in situ) PMID:19056517
- Gbx2 (gastrulation brain homeobox 2): (TS24, RNA in situ) PMID:31872525
- Hes1 (hes family bHLH transcription factor 1): (TS26, immunohistochemistry) PMID:22371696
- Kitl (kit ligand): (TS24, RNA in situ) PMID:31872525
- Lhx9 (LIM homeobox protein 9): (TS27, RNA in situ) PMID:11306624; (TS24, RNA in situ) PMID:31872525; 1 more
- Neurog2 (neurogenin 2): (TS22, RNA in situ) PMID:11306624; (TS24, RNA in situ) PMID:11306624
- Ogfrl1 (opioid growth factor receptor-like 1): (TS28, RNA in situ) PMID:21862448
- Olfm1 (olfactomedin 1): (TS27, RNA in situ) PMID:15927402
- Plagl1 (pleiomorphic adenoma gene-like 1): (TS28, RNA in situ) PMID:11578877
- Prmt8 (protein arginine N-methyltransferase 8): (TS28, RNA in situ) PMID:17512914
- Rora (RAR-related orphan receptor alpha): (TS27, RNA in situ) PMID:12966220; (TS28, RNA in situ) PMID:12966220
- Rorb (RAR-related orphan receptor beta): (TS27, RNA in situ) PMID:12966220
- Stx12 (syntaxin 12): (TS27, immunohistochemistry) PMID:12172780

Further genes annotated to more specific terms (36):
- Adam11 (a disintegrin and metallopeptidase domain 11)
- Adcy1 (adenylate cyclase 1)
- Adcy8 (adenylate cyclase 8)
- Calb1 (calbindin 1)
- Casp3 (caspase 3)
- Cntn2 (contactin 2)
- Cntn6 (contactin 6)
- Epha4 (Eph receptor A4)
- Epha7 (Eph receptor A7)
- Fam124b (family with sequence similarity 124, member B)
- Fras1 (Fraser extracellular matrix complex subunit 1)
- Fstl1 (follistatin-like 1)
- Hapln4 (hyaluronan and proteoglycan link protein 4)
- Htr1a (5-hydroxytryptamine (serotonin) receptor 1A)
- Htr1b (5-hydroxytryptamine (serotonin) receptor 1B)
- Htr1d (5-hydroxytryptamine (serotonin) receptor 1D)
- Htr1f (5-hydroxytryptamine (serotonin) receptor 1F)
- Lsamp (limbic system-associated membrane protein)
- Med1 (mediator complex subunit 1)
- Mir137 (microRNA 137)
- Negr1 (neuronal growth regulator 1)
- Nexmif (neurite extension and migration factor)
- Ntm (neurotrimin)
- Prkcd (protein kinase C, delta)
- Pvalb (parvalbumin)
- Rack1 (receptor for activated C kinase 1)
- Rbfox3 (RNA binding protein, fox-1 homolog (C. elegans) 3)
- Slc17a6 (solute carrier family 17 (sodium-dependent inorganic phosphate cotransporter), member 6)
- Slc18a2 (solute carrier family 18 (vesicular monoamine), member 2)
- Slc1a2 (solute carrier family 1 (glial high affinity glutamate transporter), member 2)
- Slc1a3 (solute carrier family 1 (glial high affinity glutamate transporter), member 3)
- Slc29a4 (solute carrier family 29 (nucleoside transporters), member 4)
- Slitrk6 (SLIT and NTRK-like family, member 6)
- Sorcs3 (sortilin-related VPS10 domain containing receptor 3)
- Srgap1 (SLIT-ROBO Rho GTPase activating protein 1)
- Srgap3 (SLIT-ROBO Rho GTPase activating protein 3)
